Organism: Rattus norvegicus
Source: Gene Ontology annotations
Aspect: biological process
Evidence codes: IDA direct assay

Genes annotated directly (1):
- Arrb2 (arrestin, beta 2): involved in, IDA PMID:34919270

GO term: negative regulation of opioid receptor signaling pathway
Any process that stops, prevents or reduces the frequency, rate or extent of opioid receptor signaling pathway.
Identifier: GO:2000475
Synonyms: negative regulation of opioid receptor signalling pathway
Parent terms: is a negative regulation of G protein-coupled receptor signaling pathway; is a regulation of opioid receptor signaling pathway
Regulates: negatively regulates G protein-coupled opioid receptor signaling pathway
